Organism: Rattus norvegicus
Source: Rat Genome Database disease ontology annotations
Evidence codes: ISO sequence orthology

Genes annotated directly (1):
- Mecp2 (methyl CpG binding protein 2): ISO from ClinVar PMID:10767337

Disease: Rett Syndrome, Zappella Variant
Identifier: DOID:9004536
Parent terms: is a Rett syndrome
